GO term: type B pancreatic cell differentiation
Species: Canis lupus familiaris
Database: Gene Ontology annotations
Description: The process in which relatively unspecialized cells acquire specialized structural and/or functional features of a type B pancreatic cell. A type B pancreatic cell is a cell located towards center of the islets of Langerhans that secretes insulin.
Identifier: GO:0003309
Synonyms: pancreatic B cell differentiation; pancreatic beta cell differentiation
Parent terms: is a enteroendocrine cell differentiation; part of endocrine pancreas development
Child terms with annotated genes: type B pancreatic cell development (3)
Aspect: biological process
Evidence codes: IBA biological aspect of ancestor; IEA electronic annotation

Genes annotated directly (4):
- MNX1 (motor neuron and pancreas homeobox 1): involved in, IBA
- RFX6 (regulatory factor X6): involved in, IEA
- PAX4 (paired box 4): involved in, IBA; IEA
- PDX1 (pancreatic and duodenal homeobox 1): involved in, IEA

Further genes annotated to more specific terms (3):
- PDPK1 (3-phosphoinositide dependent protein kinase 1)
- CDK6 (cyclin dependent kinase 6)
- BMP4 (bone morphogenetic protein 4)
